Organism: Homo sapiens
Source: Harmonizome
Gene-disease associations curated from genetic association studies

APOC3, LPL (cholesterol; triglycerides; lipoprotein; disease cluster belonging to disease group metabolic (Genetic Association Database))
IL18, IL18BP (coronary disease; coronary heart disease; myocardial infarction; postoperative complications; disease cluster belonging to disease group cardiovascular (Genetic Association Database))
TNF, VDR (alveolar bone loss; periodontitis; disease cluster belonging to disease group unknown (Genetic Association Database))
FYN (alzheimer's disease; schizophrenia; disease cluster belonging to disease group neurological (Genetic Association Database))
ABCC8, CYP2C9 (diabetes mellitus, type 2; hypoglycemia; disease cluster belonging to disease group metabolic (Genetic Association Database))
APOE (cytomegalovirus infections; herpes simplex; herpes simplex infections; disease cluster belonging to disease group infection (Genetic Association Database))
APOA1 (cholesterol, ldl; cholesterol, total; apob; apoai; disease cluster belonging to disease group metabolic (Genetic Association Database))
ACE, AGTR1 (cholesterol; triglycerides; hypertension; blood pressure, arterial; potassium; urea; disease cluster belonging to disease group metabolic (Genetic Association Database))
GSTP1, PTEN, TP53 (carcinoma, endometrioid; endometrial neoplasms; disease cluster belonging to disease group cancer (Genetic Association Database))
APOE, LRPAP1 (alzheimer disease; dementia; dementia, vascular; lipid metabolism disorders; neurodegenerative diseases; disease cluster belonging to disease group neurological (Genetic Association Database))
HLA-A, HLA-B, HLA-DRB1, MBL2 (herpes-associated recurrent lymphocytic meningitis; disease cluster belonging to disease group infection (Genetic Association Database))
MMP1, MMP12, MMP3, SERPINA1, SERPINE1 (alpha 1-antitrypsin deficiency; pulmonary disease, chronic obstructive; disease cluster belonging to disease group hematological (Genetic Association Database))
IL1B (stomach neoplasms; tuberculosis; disease cluster belonging to disease group cancer (Genetic Association Database))
LEPR (diabetes complications; diabetes mellitus, type 2; fatty liver;; disease cluster belonging to disease group metabolic (Genetic Association Database))
GSTM1, GSTT1, IL1B, IL1RN, NQO1 (atrophy; helicobacter infections; disease cluster belonging to disease group infection (Genetic Association Database))
LDLR (plasma lipid and apolipoprotein levels; disease cluster belonging to disease group metabolic (Genetic Association Database))
IL6 (improved survival in sepsis; disease cluster belonging to disease group immune (Genetic Association Database))
ESR1 (apoplexy; coronary disease; coronary heart disease; stroke; disease cluster belonging to disease group cardiovascular (Genetic Association Database))
EPB42 (hereditary hemolytic anemia)
SERPINA1 (coronary artery disease; glomerulonephritis, membranous; peripheral vascular diseases; disease cluster belonging to disease group cardiovascular (Genetic Association Database))
F2, F5 (blood coagulation disorders; legg-perthes disease; thrombophilia; disease cluster belonging to disease group hematological (Genetic Association Database))
F5 (activated protein c resistance; pregnancy complications, hematologic; puerperal disorders; pulmonary embolism; thrombophilia; thrombophlebitis; venous thrombosis; disease cluster belonging to disease group cardiovascular (Genetic Association Database))
PPARA (hypertension; exercise; disease cluster belonging to disease group cardiovascular (Genetic Association Database))
GAD2 (obesity; birth weight; disease cluster belonging to disease group metabolic (Genetic Association Database))
LRP5, MTHFR (peak bone mass; disease cluster belonging to disease group unknown (Genetic Association Database))
HLA-A, HLA-B, HLA-DRA (hepatitis, fulminant non-a, nonb; disease cluster belonging to disease group infection (Genetic Association Database))
XRCC4 (schizophrenia; colorectal cancer; disease cluster belonging to disease group cancer (Genetic Association Database))
ADRB2, ADRB3 (hypertension; obesity; weight gain; disease cluster belonging to disease group metabolic (Genetic Association Database))
BRCA1, BRCA2 (carcinoma; fallopian tube neoplasms; ovarian neoplasm; ovarian neoplasms; peritoneal neoplasms; disease cluster belonging to disease group cancer (Genetic Association Database))
F2 (elevated plasma prothrombin levels and an increase; disease cluster belonging to disease group other (Genetic Association Database))

Collection: GAD Gene-Disease Associations
